# lens development in camera-type eye

Organism: Sus scrofa
Source: Gene Ontology annotations
Aspect: biological process
Evidence codes: IBA biological aspect of ancestor; IEA electronic annotation; ISS sequence or structural similarity

The process whose specific outcome is the progression of the lens over time, from its formation to the mature structure. The lens is a transparent structure in the eye through which light is focused onto the retina. An example of this process is found in Mus musculus.

Genes annotated directly (1):
- MED1 (mediator complex subunit 1): involved in, ISS; IEA

Genes annotated directly: involved in, IBA (15):
- CRYGN (crystallin gamma N)
- CRYBB1 (crystallin beta B1)
- CRYBG3 (crystallin beta-gamma domain containing 3)
- CRYGD
- NHS (NHS actin remodeling regulator)
- LOC100156107 (gamma-crystallin B)
- CRYAA (crystallin alpha A)
- CRYGS (crystallin gamma S)
- CRYBA2 (crystallin beta A2)
- CRYBB3 (crystallin beta B3)
- LOC100522220 (gamma-crystallin F)
- CRYGC
- CRYBB2 (crystallin beta B2)
- LOC100154892 (gamma-crystallin F)
- CRYBA1 (crystallin beta A1)

Genes annotated directly: involved in, IEA (4):
SIX3, FOXE3, PROX1, PITX3

Further genes annotated to more specific terms (13):
- ATF4 (activating transcription factor 4)
- BFSP1 (beaded filament structural protein 1)
- EPHA2 (EPH receptor A2)
- HIPK1 (homeodomain interacting protein kinase 1)
- HIPK2 (homeodomain interacting protein kinase 2)
- LCTL (lactase like)
- MAF (MAF bZIP transcription factor)
- NF2 (NF2, moesin-ezrin-radixin like (MERLIN) tumor suppressor)
- PLAAT3 (phospholipase A and acyltransferase 3)
- PROX2 (prospero homeobox 2)
- SOX11 (SRY-box transcription factor 11)
- TDRD7 (tudor domain containing 7)
- TMOD1 (tropomodulin 1)

Identifier: GO:0002088
Synonyms: lens development; lens development in camera-style eye
Parent terms: is a animal gross anatomical part developmental process; part of camera-type eye development
Child terms with annotated genes: lens morphogenesis in camera-type eye (10); lens fiber cell differentiation (12)
